Organism: Rattus norvegicus
Source: Rat Genome Database disease ontology annotations
Evidence codes: ISO sequence orthology

Genes annotated directly (1):
- Spef2 (sperm flagellar and cilia associated 2): ISO from OMIM; ISO from ClinVar PMID:24033266

Disease: spermatogenic failure 43
A spermatogenic failure characterized by multiple morphologic abnormalities of the flagella resulting in absence of forward motility in spermatozoa and infertility that has material basis in homozygous or compound heterozygous mutation in the SPEF2 gene on chromosome 5p13.2.
Identifier: DOID:0111917
Synonyms: SPEF2-RELATED CONDITION; SPGF43
Parent terms: is a autosomal recessive disease; is a spermatogenic failure
